Organism: Mus musculus
Source: miEAA, NPInter mature

microRNAs (18):
mmu-miR-18a-3p, mmu-miR-194-5p, mmu-miR-1962, mmu-miR-1982-3p, mmu-miR-27a-3p, mmu-miR-27b-3p, mmu-miR-33-3p, mmu-miR-338-3p, mmu-miR-346-5p, mmu-miR-377-3p, mmu-miR-485-3p, mmu-miR-504-5p, mmu-miR-669g, mmu-miR-671-3p, mmu-miR-673-3p, mmu-miR-678, mmu-miR-741-3p, mmu-miR-881-3p

microRNA set: Csnk1d
